Organism: Mus musculus
Source: Rat Genome Database disease ontology annotations
Evidence codes: IAGP association of genotype and phenotype; ISO sequence orthology

Genes annotated directly (1):
- Slc2a1 (solute carrier family 2 (facilitated glucose transporter), member 1): IAGP from MouseDO; ISO from OMIM; ISO from ClinVar PMID:10196171

Disease: glucose transporter type 1 deficiency syndrome 1
A glucose transporter type 1 deficiency syndrome characterized by infantile-onset epileptic encephalopathy associated with delayed development, acquired microcephaly, and complex movement disorders.
Identifier: DOID:0070561
Synonyms: classic glucose transporter type 1 deficiency syndrome; classic GLUT1 deficiency syndrome; classic GLUT1-DS; De Vivo disease; Encephalopathy Due To Glut1 Deficiency; GLUT1 deficiency syndrome 1
Parent terms: is a glucose transporter type 1 deficiency syndrome
